Organism: Gallus gallus
Source: Gene Ontology annotations
Aspect: biological process
Evidence codes: IEA electronic annotation

Genes annotated directly (2):
- A0A8V0YHD2: involved in, IEA
- JAK2 (Janus kinase 2): involved in, IEA

GO term: post-embryonic hemopoiesis
The stages of blood cell formation that take place after completion of embryonic development.
Identifier: GO:0035166
Synonyms: post-embryonic haemopoiesis
Parent terms: is a hemopoiesis; part of post-embryonic development
